regulation of hemopoiesis
Homo sapiens, Harmonizome dataset GO Biological Process Annotations 2025

Any process that modulates the frequency, rate or extent of hemopoiesis. (Gene Ontology, GO_1903706)

Link: http://amigo.geneontology.org/amigo/term/GO:1903706
Set type: biological process
Association: gene-biological process associations from curated gene annotations
Measurement: association by literature curation

Genes (14):
BRD1, BRPF3, GFI1B, IL17D, ING5, KAT6A, KAT6B, MAFB, MEAF6, MYSM1, NOTCH2, PTN, PURB, SIGLEC15
